Organism: Homo sapiens
Source: Harmonizome dataset ENCODE Transcription Factor Binding Site Profiles (part 3 of 4)
Set type: transcription factor binding site profile
Association: gene-transcription factor binding site profile associations by binding of transcription factor near transcription start site of gene in cell line
Measurement: transcription factor DNA-binding by ChIP-seq

Genes, continued:
MRPS17, MRPS18A, MRPS18C, MRPS2, MRPS21, MRPS22, MRPS23, MRPS24, MRPS25, MRPS26, MRPS27, MRPS28, MRPS30, MRPS31, MRPS33, MRPS34, MRPS35, MRPS5, MRPS6, MRPS7, MRPS9, MRRF, MRS2, MRTFA, MRTFB,
MRTO4, MSANTD2, MSANTD4, MSC, MSH2, MSH3, MSH6, MSI2, MSL1, MSL2, MSL3, MSMO1, MSN, MSRA, MSRB1, MSRB2, MST1, MST1P2, MSTO1, MSTO2P, MT2A, MTA2, MTAP, MTBP, MTCH1,
MTCH2, MTCP1, MTDH, MTERF1, MTERF2, MTERF3, MTERF4, MTF1, MTF2, MTFMT, MTFP1, MTFR1, MTFR1L, MTFR2, MTG2, MTHFD1, MTHFD1L, MTHFD2, MTHFD2L, MTHFR, MTHFS, MTIF2, MTIF3, MTM1, MTMR1,
MTMR10, MTMR12, MTMR14, MTMR2, MTMR3, MTMR4, MTMR6, MTMR8, MTMR9, MTMR9LP, MTNAP1, MTO1, MTOR, MTPAP, MTPN, MTR, MTRES1, MTREX, MTRF1, MTRF1L, MTRFR, MTRR, MTTP, MTURN, MTX1,
MTX2, MTX3, MUC1, MUL1, MUS81, MUTYH, MVB12A, MVD, MVK, MVP, MX1, MX2, MXD1, MXD3, MXD4, MXI1, MYB, MYBBP1A, MYBL1, MYBL2, MYC, MYCBP, MYCBP2, MYCBPAP, MYD88,
MYDGF, MYG1, MYH7B, MYH9, MYL12A, MYL12B, MYL5, MYL6, MYL6B, MYLIP, MYLK-AS1, MYNN, MYO15B, MYO18A, MYO19, MYO1C, MYO1D, MYO1E, MYO1G, MYO6, MYO9A, MYO9B, MYORG, MYPOP, MYRF,
MYRF-AS1, MYSM1, MZB1, MZT1, MZT2A, MZT2B, N4BP1, N4BP2, N4BP2L1, N4BP2L2, N4BP3, NAA10, NAA15, NAA16, NAA20, NAA25, NAA30, NAA35, NAA38, NAA40, NAA50, NAA60, NAA80, NAB1, NAB2,
NABP1, NABP2, NACA, NACC1, NACC2, NADK, NADK2, NADSYN1, NAE1, NAF1, NAGK, NAGLU, NAGPA, NAIF1, NAMPT, NANP, NANS, NAP1L1, NAP1L4, NAPA, NAPB, NAPEPLD, NAPG, NAPRT, NARF,
NARS1, NARS2, NASP, NAT10, NAT14, NAT9, NAXD, NAXE, NBAS, NBEA, NBEAL1, NBEAL2, NBN, NBPF1, NBPF15, NBPF3, NBR1, NBR2, NCALD, NCAPD2, NCAPD3, NCAPG, NCAPG2, NCAPH, NCAPH2,
NCBP1, NCBP2, NCBP3, NCDN, NCEH1, NCF2, NCF4, NCK1, NCK2, NCKAP1L, NCKAP5L, NCKIPSD, NCLN, NCOA2, NCOA3, NCOA4, NCOA5, NCOA6, NCOR1, NCOR2, NCR2, NCSTN, NDC1, NDC80, NDE1,
NDEL1, NDFIP2, NDOR1, NDRG1, NDUFA1, NDUFA10, NDUFA11, NDUFA12, NDUFA13, NDUFA2, NDUFA3, NDUFA5, NDUFA6, NDUFA7, NDUFA8, NDUFA9, NDUFAB1, NDUFAF1, NDUFAF2, NDUFAF3, NDUFAF4, NDUFAF5, NDUFAF6, NDUFAF7, NDUFAF8,
NDUFB1, NDUFB10, NDUFB11, NDUFB2, NDUFB3, NDUFB4, NDUFB5, NDUFB6, NDUFB7, NDUFB8, NDUFB9, NDUFC1, NDUFC2, NDUFC2-KCTD14, NDUFS1, NDUFS3, NDUFS4, NDUFS5, NDUFS6, NDUFS7, NDUFS8, NDUFV1, NDUFV2, NDUFV3, NEAT1,
NECAP1, NECAP2, NECTIN1, NEDD1, NEDD4L, NEDD8, NEDD8-MDP1, NEDD9, NEIL1, NEIL2, NEIL3, NEK1, NEK10, NEK11, NEK2, NEK3, NEK4, NEK5, NEK6, NEK7, NEK8, NEK9, NELFA, NELFB, NELFCD,
NEMF, NEMP1, NEMP2, NENF, NET1, NETO2, NEU1, NEU3, NEURL2, NEURL4, NEUROD4, NEUROG2, NEXMIF, NF2, NFAT5, NFATC2IP, NFATC3, NFATC4, NFE2L1, NFE2L2, NFE2L3, NFIC, NFKB1, NFKB2, NFKBIA,
NFKBIB, NFKBID, NFKBIE, NFKBIL1, NFKBIZ, NFS1, NFU1, NFX1, NFXL1, NFYA, NFYB, NFYC, NGDN, NGLY1, NGRN, NHEJ1, NHERF1, NHLRC2, NHLRC3, NHP2, NHSL1-AS1, NIBAN1, NIBAN3, NICN1, NIF3L1,
NIFK, NIN, NINJ1, NIP7, NIPA1, NIPA2, NIPAL3, NIPBL, NIPSNAP2, NIPSNAP3A, NIPSNAP3B, NISCH, NIT1, NIT2, NKAP, NKAPD1, NKAPP1, NKIRAS1, NKIRAS2, NKRF, NKTR, NLE1, NLN, NLRP1, NLRX1,
NMD3, NME1, NME1-NME2, NME2, NME3, NME5, NME6, NME7, NMNAT1, NMRAL1, NMRK1, NMT1, NMT2, NNT, NOA1, NOAZFP, NOB1, NOC2L, NOC3L, NOC4L, NOCT, NOD1, NOD2, NOL10, NOL11,
NOL12, NOL3, NOL4, NOL6, NOL7, NOL8, NOLC1, NOM1, NOP10, NOP14, NOP14-AS1, NOP16, NOP2, NOP53, NOP56, NOP58, NOP9, NOPCHAP1, NOSIP, NOTCH1, NOTCH2, NOTCH2NLA, NOXA1, NPAS4, NPAT,
NPC1, NPC2, NPDC1, NPHP1, NPHP3, NPHP3-ACAD11, NPHP3-AS1, NPHP4, NPL, NPLOC4, NPM1, NPM3, NPPA-AS1, NPPB, NPR1, NPRL2, NPRL3, NR1D1, NR1D2, NR1H2, NR1H3, NR2C1, NR2C2, NR2C2AP, NR2F2,
NR3C1, NR4A1, NR4A2, NR4A3, NR6A1, NRADDP, NRARP, NRAS, NRBF2, NRBP1, NRDC, NRF1, NRG2, NRIP1, NRM, NRROS, NRSN2, NSA2, NSD1, NSD2, NSD3, NSDHL, NSFL1C, NSL1, NSMAF,
NSMCE2, NSMCE3, NSMCE4A, NSUN2, NSUN3, NSUN4, NSUN5, NSUN6, NT5C, NT5C2, NT5C3A, NT5DC1, NT5DC2, NT5DC3, NT5E, NTAN1, NTAQ1, NTHL1, NTMT1, NTRK1, NUAK2, NUB1, NUBP1, NUBP2, NUBPL,
NUCB1, NUCKS1, NUCLEOLIN, NUDC, NUDCD1, NUDCD2, NUDCD3, NUDT1, NUDT15, NUDT16, NUDT16L1, NUDT18, NUDT19, NUDT2, NUDT21, NUDT22, NUDT3, NUDT4, NUDT4B, NUDT5, NUDT6, NUDT8, NUDT9, NUF2, NUFIP1,
NUFIP2, NUMA1, NUMB, NUP107, NUP133, NUP153, NUP155, NUP160, NUP188, NUP205, NUP210, NUP214, NUP35, NUP37, NUP42, NUP43, NUP50, NUP54, NUP58, NUP62, NUP62CL, NUP85, NUP88, NUP93, NUP98,
NUSAP1, NUTF2, NVL, NXF1, NXT1, NXT2, NYAP1, OAF, OARD1, OAS1, OAS2, OAS3, OASL, OAT, OAZ1, OAZ2, OAZ3, OBI1, OCEL1, OCIAD1, OCIAD2, ODAD1, ODAD3, ODAD4, ODC1,
ODF2, ODF2L, ODR4, OFD1, OGA, OGDH, OGDHL, OGFOD1, OGFOD2, OGFOD3, OGFR, OGG1, OGT, OIP5, OIP5-AS1, OLA1, OLMALINC, OMA1, OPA1, OPRL1, OPTN, ORAI1, ORAI2, ORAI3, ORC1,
ORC2, ORC3, ORC4, ORC5, ORC6, ORMDL1, ORMDL2, ORMDL3, OS9, OSBP, OSBPL11, OSBPL2, OSBPL3, OSBPL7, OSBPL8, OSBPL9, OSCAR, OSCP1, OSER1, OSGEP, OSGEPL1, OSGIN2, OSM, OSR2, OST4,
OSTC, OSTF1, OSTM1, OTUB1, OTUD3, OTUD4, OTUD5, OTUD6B, OTUD7B, OTULIN, OVCA2, OXA1L, OXCT1, OXLD1, OXNAD1, OXSM, OXSR1, P2RX4, P2RX5, P2RX5-TAX1BP3, P2RX6, P2RX6P, P2RX7, P2RY10, P2RY11,
P2RY8, P3H1, P3H3, P3H4, P4HA1, P4HB, P4HTM, PA2G4, PAAF1, PABIR1, PABIR2, PABIR3, PABPC1, PABPC1L, PABPC4, PABPN1, PACC1, PACRGL, PACS1, PACS2, PACSIN2, PAF1, PAFAH1B1, PAFAH1B2, PAFAH1B3,
PAFAH2, PAG1, PAGR1, PAICS, PAIP1, PAIP2, PAIP2B, PAK1IP1, PAK2, PAK4, PALB2, PALM2AKAP2, PALS1, PALS2, PAM16, PAN2, PAN3, PAN3-AS1, PANK1, PANK2, PANK3, PANK4, PANX1, PAPOLA, PAPOLG,
PAPSS1, PAQR3, PAQR4, PAQR8, PARD3, PARD6A, PARD6B, PARK7, PARL, PARM1, PARN, PARP1, PARP10, PARP11, PARP12, PARP14, PARP16, PARP2, PARP3, PARP4, PARP6, PARP8, PARP9, PARPBP, PARS2,
PARVG, PASK, PATL1, PATZ1, PAWR, PAX5, PAXBP1, PAXBP1-AS1, PAXIP1, PAXX, PBDC1, PBK, PBLD, PBRM1, PBX2, PBX3, PBX4, PBXIP1, PCBD1, PCBD2, PCBP1, PCBP1-AS1, PCBP2, PCCA, PCCB,
PCDHGA10, PCDHGC3, PCED1A, PCF11, PCGF1, PCGF2, PCGF3, PCGF5, PCID2, PCIF1, PCK2, PCLAF, PCM1, PCMT1, PCMTD1, PCMTD2, PCNA, PCNA-AS1, PCNP, PCNT, PCNX1, PCNX3, PCNX4, PCOTH, PCSK4,
PCSK7, PCTP, PCYOX1, PCYT1A, PCYT2, PDAP1, PDCD1, PDCD10, PDCD11, PDCD1LG2, PDCD2, PDCD2L, PDCD4, PDCD5, PDCD6, PDCD6IP, PDCD7, PDCL, PDCL3, PDE12, PDE4A, PDE6D, PDE7A, PDE8A, PDF,
PDGFA, PDHA1, PDHB, PDHX, PDIA3, PDIA4, PDIA5, PDIA6, PDIK1L, PDK1, PDK2, PDK3, PDLIM1, PDLIM5, PDLIM7, PDP1, PDP2, PDPK1, PDPR, PDRG1, PDS5A, PDS5B, PDSS1, PDSS2, PDXDC1,
PDXDC2P-NPIPB14P, PDXK, PDXP, PDZD11, PDZD8, PEA15, PEAK1, PEBP1, PECR, PEDS1, PEDS1-UBE2V1, PEF1, PELI1, PELI3, PELP1, PEMT, PEPD, PER1, PER2, PES1, PET100, PET117, PEX1, PEX10, PEX11A,
PEX11B, PEX12, PEX13, PEX14, PEX16, PEX19, PEX2, PEX26, PEX3, PEX39, PEX5, PEX5L, PEX6, PEX7, PFAS, PFDN2, PFDN4, PFDN5, PFKFB2, PFKFB4, PFKL, PFKM, PFKP, PFN1, PFN4,
PGAM1, PGAP1, PGAP2, PGAP3, PGAP6, PGBD4, PGD, PGGT1B, PGK1, PGLS, PGM1, PGM2, PGM2L1, PGM3, PGP, PGPEP1, PGRMC2, PGS1, PHACTR4, PHAF1, PHAX, PHB1, PHB2, PHC3, PHETA1,
PHF1, PHF10, PHF11, PHF12, PHF13, PHF14, PHF19, PHF20, PHF21A, PHF23, PHF5A, PHF7, PHF8, PHIP, PHKA2, PHKB, PHKG2, PHLDA1, PHLDA3, PHLDB3, PHLPP1, PHOSPHO2, PHOSPHO2-KLHL23, PHPT1, PHRF1,
PHTF1, PHTF2, PHYH, PHYHIPL, PI4K2A, PI4K2B, PI4KA, PI4KB, PIAS1, PIAS2, PIAS3, PIAS4, PIBF1, PICALM, PIDD1, PIERCE1, PIEZO1, PIEZO2, PIF1, PIGA, PIGB, PIGC, PIGF, PIGG, PIGH,
PIGK, PIGL, PIGM, PIGN, PIGO, PIGP, PIGQ, PIGS, PIGT, PIGU, PIGV, PIGW, PIGX, PIGY, PIGZ, PIH1D1, PIH1D2, PIK3AP1, PIK3C3, PIK3CA, PIK3CD, PIK3CD-AS1, PIK3IP1, PIK3R1, PIK3R2,
PIK3R3, PIK3R4, PIK3R5, PIK3R6, PIKFYVE, PILRA, PILRB, PIM1, PIM2, PIM3, PIMREG, PIN1, PIN4, PINX1, PIP4K2A, PIP4K2B, PIP4K2C, PIP4P1, PIP4P2, PIP5K1A, PIP5KL1, PISD, PITHD1, PITPNA, PITPNB,
PITPNC1, PITPNM1, PITRM1, PJA1, PJA2, PJVK, PKD2L2, PKIA, PKIB, PKIG, PKM, PKMYT1, PKN2, PKN3, PKNOX1, PKP4, PLA1A, PLA2G12A, PLA2G15, PLA2G4C, PLA2G6, PLAA, PLAG1, PLAGL1, PLAGL2,
PLAUR, PLBD2, PLCB3, PLCG1, PLCG2, PLCL1, PLCL2, PLCXD2, PLD1, PLD3, PLD6, PLEC, PLEK, PLEKHA2, PLEKHA3, PLEKHA8, PLEKHA8P1, PLEKHB2, PLEKHF2, PLEKHG1, PLEKHG2, PLEKHH3, PLEKHJ1, PLEKHM3, PLEKHO1,
PLEKHO2, PLGRKT, PLIN2, PLIN3, PLK1, PLK3, PLK4, PLOD1, PLOD3, PLP2, PLPBP, PLPP1, PLPP3, PLPP5, PLPP6, PLRG1, PLSCR1, PLSCR3, PLTP, PLXDC1, PLXNA3, PLXNB1, PLXNB2, PLXNC1, PM20D2,
PMAIP1, PMEL, PMF1, PMF1-BGLAP, PML, PMM1, PMM2, PMPCA, PMPCB, PMS1, PMS2, PMS2P1, PMS2P3, PMS2P4, PMS2P5, PMVK, PNISR, PNKD, PNKP, PNMA1, PNN, PNO1, PNP, PNPLA2, PNPLA4,
PNPLA6, PNPLA7, PNPO, PNPT1, PNRC1, PNRC2, POC1A, POC1B, POC1B-GALNT4, POC5, PODNL1, POFUT1, POFUT2, POFUT3, POFUT4, POGK, POGLUT1, POGLUT2, POGLUT3, POLA1, POLA2, POLB, POLD1, POLD2, POLD3,
POLD4, POLDIP2, POLDIP3, POLE2, POLE3, POLE4, POLG, POLG2, POLH, POLI, POLK, POLL, POLM, POLQ, POLR1A, POLR1B, POLR1C, POLR1D, POLR1E, POLR1F, POLR1G, POLR1H, POLR2A, POLR2B, POLR2C,
POLR2D, POLR2F, POLR2G, POLR2H, POLR2I, POLR2J3, POLR2J4, POLR2K, POLR2L, POLR2M, POLR3A, POLR3B, POLR3C, POLR3D, POLR3E, POLR3F, POLR3G, POLR3GL, POLR3H, POLR3K, POLRMT, POM121, POM121C, POMP, POMT1,
POMT2, PON2, POP1, POP4, POP5, POP7, POR, PORCN, POU2AF1, POU2F1, POU2F2, POU5F1P4, PPA1, PPA2, PPAN, PPAN-P2RY11, PPARA, PPARD, PPARGC1B, PPAT, PPCDC, PPCS, PPDPF, PPFIA1, PPFIA3,
PPFIBP1, PPFIBP2, PPHLN1, PPIA, PPIB, PPID, PPIE, PPIF, PPIG, PPIH, PPIL1, PPIL2, PPIL3, PPIL4, PPIL6, PPM1B, PPM1D, PPM1E, PPM1F, PPM1G, PPM1J, PPM1K, PPM1L, PPM1M, PPME1,
PPOX, PPP1CA, PPP1CB, PPP1CC, PPP1R12A, PPP1R12B, PPP1R12C, PPP1R13L, PPP1R14B, PPP1R15A, PPP1R15B, PPP1R16B, PPP1R2, PPP1R21, PPP1R35, PPP1R37, PPP1R3B, PPP1R3D, PPP1R3E, PPP1R42, PPP1R7, PPP1R8, PPP1R9B, PPP2CA, PPP2CB,
PPP2R1A, PPP2R1B, PPP2R2A, PPP2R3B, PPP2R3C, PPP2R5A, PPP2R5B, PPP2R5C, PPP2R5E, PPP3CA, PPP3CA-DT, PPP3CB, PPP3CC, PPP3R1, PPP4C, PPP4R1L, PPP4R2, PPP4R3A, PPP4R3B, PPP5C, PPP6C, PPP6R1, PPP6R2, PPP6R3, PPRC1,
PPT1, PPTC7, PPWD1, PQBP1, PRADC1, PRC1, PRCC, PRCP, PRDM1, PRDM10, PRDM10-DT, PRDM15, PRDM2, PRDM4, PRDX1, PRDX2, PRDX3, PRDX4, PRDX5, PRDX6, PREB, PRELID1, PRELID3A, PRELID3B, PREP,
PREPL, PREX1, PRH1-PRR4, PRICKLE3, PRICKLE4, PRIM1, PRIM2, PRIMPOL, PRKAB1, PRKAB2, PRKACA, PRKAG1, PRKAR1A, PRKAR1B, PRKAR2A, PRKCB, PRKCD, PRKCE, PRKCH, PRKCQ, PRKCSH, PRKD2, PRKDC, PRKRA, PRKRIP1,
PRKX, PRMT1, PRMT2IP, PRMT3, PRMT5, PRMT6, PRMT7, PRMT9, PROB1, PROCA1, PRORP, PROSER1, PROSER3, PRP4K, PRPF18, PRPF19, PRPF3, PRPF31, PRPF38A, PRPF38B, PRPF39, PRPF4, PRPF40A, PRPF40B, PRPF6,
PRPF8, PRPS2, PRPSAP1, PRPSAP2, PRR11, PRR12, PRR13, PRR14, PRR14L, PRR19, PRR29, PRR5-ARHGAP8, PRR7, PRRC1, PRRC2C, PRRG2, PRRG4, PRRT3, PRSS27, PRUNE1, PRXL2A, PRXL2B, PSAP, PSCA, PSD,
PSD4, PSEN1, PSEN2, PSENEN, PSIP1, PSKH1, PSMA2, PSMA3, PSMA3-AS1, PSMA4, PSMA5, PSMA6, PSMA7, PSMB1, PSMB10, PSMB2, PSMB3, PSMB4, PSMB5, PSMB6, PSMB7, PSMB8, PSMC1, PSMC2, PSMC3,
PSMC3IP, PSMC4, PSMC5, PSMC6, PSMD1, PSMD10, PSMD11, PSMD12, PSMD13, PSMD14, PSMD2, PSMD3, PSMD4, PSMD5, PSMD6, PSMD7, PSMD8, PSMD9, PSME1, PSME2, PSME3, PSME3IP1, PSME4, PSMG1, PSMG3,
PSMG4, PSPC1, PSPH, PSRC1, PSTK, PTAR1, PTBP1, PTBP2, PTBP3, PTCD1, PTCD2, PTCD3, PTDSS1, PTDSS2, PTEN, PTGES2, PTGES3, PTGR2, PTGR3, PTK2, PTK2B, PTK6, PTMA, PTMS, PTOV1,
PTP4A1, PTP4A2, PTPA, PTPDC1, PTPMT1, PTPN1, PTPN11, PTPN12, PTPN13, PTPN18, PTPN2, PTPN22, PTPN23, PTPN4, PTPN6, PTPN7, PTPN9, PTPRCAP, PTPRF, PTPRG, PTPRJ, PTPRS, PTRH1, PTRH2, PTRHD1,
PTS, PTTG1, PTTG1IP, PUDP, PUF60, PUM1, PUM3, PURA, PURB, PURG, PUS1, PUS10, PUS3, PUS7, PUS7L, PUSL1, PVRIG, PVT1, PWP1, PWP2, PWWP2A, PXK, PXMP4, PXT1, PXYLP1,
PYCARD, PYCR1, PYCR2, PYCR3, PYGB, PYGO2, PYM1, PYROXD1, QARS, QKI, QNG1, QPCTL, QPRT, QRICH1, QRSL1, QSER1, QSOX1, QSOX2, QTRT1, QTRT2, R3HCC1, R3HCC1L, R3HDM1, R3HDM4, RAB10,
RAB11A, RAB11FIP1, RAB11FIP2, RAB11FIP3, RAB12, RAB13, RAB14, RAB18, RAB1A, RAB1B, RAB21, RAB22A, RAB23, RAB24, RAB27A, RAB28, RAB29, RAB2A, RAB2B, RAB30, RAB33A, RAB33B, RAB34, RAB35, RAB36,
RAB37, RAB39A, RAB39B, RAB3A, RAB3GAP1, RAB3GAP2, RAB3IP, RAB40C, RAB43, RAB5A, RAB5B, RAB5C, RAB5IF, RAB6A, RAB7A, RAB8A, RAB8B, RAB9A, RABAC1, RABEP1, RABEP2, RABEPK, RABGAP1, RABGAP1L, RABGEF1,
RABGGTA, RABGGTB, RABIF, RABL2A, RABL3, RABL6, RAC1, RAC2, RACGAP1, RAD1, RAD17, RAD18, RAD21, RAD21-AS1, RAD23A, RAD23B, RAD50, RAD51, RAD51AP1, RAD51B, RAD51C, RAD51D, RAD51L3-RFFL, RAD52, RAD54B,
RAD54L, RAD9A, RAD9B, RADX, RAE1, RAET1K, RAF1, RAI1, RALA, RALB, RALBP1, RALGAPA1, RALGAPA2, RALGAPB, RALGDS, RALY, RAMAC, RAN, RANBP1, RANBP10, RANBP2, RANBP3, RANBP6, RANBP9, RANGAP1,
RANGRF, RAP1A, RAP1B, RAP1GDS1, RAP2A, RAP2B, RAP2C, RAPGEF1, RAPGEF3, RAPGEF6, RARA, RARS1, RARS2, RASA1, RASA2, RASA3, RASA4CP, RASAL2, RASAL3, RASGRP1, RASGRP2, RASL11A, RASSF1, RASSF2, RASSF3,
RASSF4, RASSF5, RASSF6, RASSF7, RAVER1, RB1, RB1CC1, RBAK, RBAK-RBAKDN, RBBP4, RBBP5, RBBP6, RBBP7, RBBP8, RBBP9, RBCK1, RBFA, RBIS, RBKS, RBL1, RBL2, RBM10, RBM12, RBM12B, RBM12B-AS1,
RBM14, RBM14-RBM4, RBM15, RBM15B, RBM17, RBM18, RBM19, RBM22, RBM23, RBM25, RBM26, RBM26-AS1, RBM27, RBM28, RBM3, RBM33, RBM34, RBM38, RBM39, RBM4, RBM41, RBM42, RBM43, RBM45, RBM47,
RBM48, RBM4B, RBM5, RBM6, RBM7, RBM8A, RBMS3, RBMX, RBMXL1, RBP5, RBPJ, RBSN, RBX1, RC3H2, RCAN1, RCBTB1, RCBTB2, RCC1, RCC1L, RCC2, RCCD1, RCE1, RCHY1, RCL1, RCN1,
RCOR1, RCOR3, RCSD1, RDH10, RDH11, RDH14, RDM1, RDX, REC8, RECQL, RECQL4, RECQL5, REEP3, REEP4, REEP5, REEP6, REL, RELA, RELB, RELCH, RELL1, RELL2, RELT, REPIN1, REPS1,
RER1, RERE, RESF1, REST, RETREG2, RETREG3, RETSAT, REV1, REV3L, REX1BD, REXO1, REXO2, REXO4, RFC1, RFC2, RFC3, RFC4, RFC5, RFESD, RFFL, RFK, RFNG, RFT1, RFTN1, RFWD3,
RFX1, RFX2, RFX3, RFX5, RFX7, RFXANK, RGL1, RGL2, RGP1, RGS10, RGS14, RGS16, RGS19, RGS2, RGS5, RGS9BP, RHBDD1, RHBDD2, RHBDD3, RHBDF2, RHEB, RHEBL1, RHEX, RHNO1, RHOA,
RHOBTB3, RHOC, RHOF, RHOG, RHOH, RHOQ, RHOT1, RHOT2, RHOV, RHPN1, RHPN1-AS1, RIBC1, RIC1, RIC3, RIC8A, RIC8B, RICTOR, RIDA, RIF1, RIGI, RILP, RILPL2, RIMOC1, RIMS3, RIN1,
RIN3, RING1, RINT1, RIOK1, RIOK2, RIOK3, RIOX1, RIOX2, RIPK2, RIPOR1, RIPOR2, RIT1, RITA1, RLF, RLIG1, RLIM, RMC1, RMDN1, RMDN3, RMI1, RMI2, RMND1, RMND5A, RMND5B, RMP64,
RMRP, RNASE4, RNASEH1, RNASEH2A, RNASEH2B, RNASEH2C, RNASEK, RNASEK-C17orf49, RNASEL, RNASET2, RND1, RND2, RNF10, RNF103, RNF103-CHMP3, RNF11, RNF111, RNF113A, RNF114, RNF115, RNF121, RNF122, RNF123, RNF126, RNF13,
RNF135, RNF138, RNF138P1, RNF139, RNF141, RNF145, RNF146, RNF149, RNF151, RNF166, RNF167, RNF168, RNF169, RNF170, RNF181, RNF185, RNF187, RNF19A, RNF19B, RNF2, RNF20, RNF207, RNF213, RNF214, RNF216,
RNF216P1, RNF24, RNF25, RNF26, RNF31, RNF32, RNF32-DT, RNF34, RNF38, RNF4, RNF40, RNF41, RNF43, RNF44, RNF5P1, RNF6, RNF7, RNF8, RNFT2, RNGTT, RNH1, RNMT, RNPC3, RNPEP, RNPEPL1,
RNPS1, RNU12, RNU4ATAC, RNU6ATAC, RO60, ROCK1, ROCK1P1, ROCK2, ROGDI, ROM1, ROMO1, ROPN1L, RP2, RP9, RPA1, RPA2, RPA3, RPAIN, RPAP1, RPAP2, RPAP3, RPE, RPF1, RPF2, RPGR,
RPGRIP1L, RPIA, RPL10, RPL10A, RPL11, RPL12, RPL13, RPL13A, RPL13AP5, RPL14, RPL15, RPL17, RPL17-C18orf32, RPL18, RPL18A, RPL19, RPL21, RPL21P28, RPL22, RPL22L1, RPL23, RPL23A, RPL23AP53, RPL23AP7, RPL24,
RPL26, RPL26L1, RPL27, RPL27A, RPL28, RPL29, RPL3, RPL30, RPL31, RPL32, RPL32P3, RPL34, RPL35, RPL35A, RPL36, RPL36A, RPL36A-HNRNPH2, RPL36AL, RPL37, RPL37A, RPL38, RPL39, RPL39L, RPL4, RPL41,
RPL5, RPL6, RPL7, RPL7A, RPL7L1, RPL9, RPLP0, RPLP1, RPLP2, RPN1, RPN2, RPP14, RPP25L, RPP30, RPP38, RPP38-DT, RPP40, RPPH1, RPRD1A, RPRD1B, RPRD2, RPS10, RPS10-NUDT3, RPS11, RPS12,
RPS13, RPS14, RPS15, RPS15A, RPS16, RPS19, RPS19BP1, RPS2, RPS20, RPS21, RPS23, RPS24, RPS25, RPS26, RPS27, RPS27A, RPS27L, RPS28, RPS29, RPS3, RPS3A, RPS4X, RPS5, RPS6, RPS6KA4,
RPS6KA5, RPS6KB1, RPS6KB2, RPS6KC1, RPS7, RPS8, RPS9, RPSA, RPTOR, RPUSD1, RPUSD2, RPUSD3, RPUSD4, RRAGA, RRAGB, RRAGC, RRAGD, RRAS, RRBP1, RREB1, RRM1, RRM2, RRM2B, RRN3, RRN3P1,
RRN3P3, RRP1, RRP12, RRP15, RRP1B, RRP36, RRP7A, RRP7BP, RRP8, RRP9, RRS1, RSAD1, RSBN1, RSBN1L, RSF1, RSL1D1, RSL24D1, RSPH1, RSPH14, RSPH3, RSPH4A, RSPRY1, RSRC1, RSRC2, RSRP1,
RSU1, RTCA, RTCB, RTEL1, RTEL1-TNFRSF6B, RTF1, RTF2, RTKN, RTKN2, RTL10, RTN3, RTN4, RTN4IP1, RTP4, RTRAF, RTTN, RUBCN, RUBCNL, RUFY1, RUFY2, RUMY1, RUMY4, RUNDC1, RUNDC3A, RUNDC3B,
RUNX3, RUSC1-AS1, RUSF1, RUVBL1, RUVBL2, RWDD1, RWDD2A, RWDD2B, RWDD3, RWDD4, RXYLT1, RYBP, RYK, S100A13, S100A6, S100PBP, S1PR2, S1PR4, SAAL1, SAC3D1, SACK1D, SACK1G, SACK1H, SACM1L, SAE1,
SAFB, SAFB2, SAMD1, SAMD10, SAMD12, SAMD12-AS1, SAMD14, SAMD15, SAMD4B, SAMD8, SAMHD1, SAMM50, SAMTOR, SANBR, SAP130, SAP18, SAP30, SAP30BP, SAP30L, SAPCD2, SAR1A, SAR1B, SARAF, SARM1, SARNP,
SARS1, SARS2, SART1, SART3, SASH3, SASS6, SAT1, SAV1, SAXO2, SAXO6, SAYSD1, SBDS, SBDSP1, SBF1, SBNO2, SC5D, SCAF1, SCAF11, SCAF4, SCAF8, SCAI, SCAMP1, SCAMP2, SCAMP3, SCAMP4,
SCAMP5, SCAND1, SCAND2P, SCAP, SCARB1, SCARNA13, SCARNA16, SCARNA17, SCARNA2, SCCPDH, SCD, SCFD1, SCFD2, SCIMP, SCLT1, SCLY, SCMH1, SCNM1, SCO1, SCO2, SCP2, SCPEP1, SCRIB, SCRN1, SCRN2,
SCRN3, SCRT1, SCYL1, SCYL2, SCYL3, SDAD1, SDCBP, SDCCAG8, SDE2, SDF2, SDF2L1, SDF4, SDHA, SDHAF1, SDHAF2, SDHAF3, SDHAF4, SDHAP3, SDHB, SDHC, SDHD, SDR39U1, SEC11A, SEC11C, SEC13,
SEC14L1, SEC14L5, SEC16A, SEC22A, SEC22B, SEC22C, SEC23A, SEC23B, SEC23IP, SEC24A, SEC24B, SEC24B-AS1, SEC24C, SEC24D, SEC31A, SEC61A1, SEC61A2, SEC61B, SEC61G, SEC62, SEC63, SECISBP2, SECISBP2L, SEH1L, SEL1L,
SELENOF, SELENOH, SELENOI, SELENOK, SELENOO, SELENOS, SELENOT, SELENOW, SELPLG, SEM1, SEMA4B, SEMA4C, SEMA6A, SEMA7A, SENP1, SENP2, SENP3, SENP3-EIF4A1, SENP5, SENP6, SENP7, SEPHS1, SEPHS2, SEPSECS, SEPTIN11,
SEPTIN2, SEPTIN6, SEPTIN7, SEPTIN7P2, SEPTIN7P9, SEPTIN9, SERAC1, SERBP1, SERF2, SERF2-C15ORF63, SERGEF, SERINC1, SERINC3, SERINC4, SERINC5, SERP1, SERPINB8, SERPINB9, SERPINE1, SERPINH1, SERPINI1, SERTAD1, SERTAD2, SERTAD3, SESN1,
SESN2, SESN3, SESTD1, SET, SETBP1, SETD1A, SETD1B, SETD2, SETD3, SETD4, SETD5, SETD6, SETD9, SETDB1, SETDB2, SETMAR, SETX, SEZ6L2, SF1, SF3A1, SF3A2, SF3A3, SF3B1, SF3B2, SF3B3,
SF3B4, SF3B5, SF3B6, SFI1, SFMBT1, SFMBT2, SFPQ, SFR1, SFSWAP, SFT2D1, SFT2D2, SFT2D3, SFXN1, SFXN2, SFXN4, SFXN5, SGMS1, SGO1, SGO2, SGPL1, SGPP1, SGPP2, SGSM2, SGSM3, SGTA,
SGTB, SH2B1, SH2B3, SH2D2A, SH2D3A, SH2D3C, SH2D4B, SH2D5, SH3BGR, SH3BGRL, SH3BGRL3, SH3BP1, SH3GL1, SH3GLB1, SH3KBP1, SH3RF3, SH3TC1, SH3YL1, SHARPIN, SHB, SHBG, SHC1, SHCBP1, SHF, SHFL,
SHKBP1, SHLD1, SHLD2, SHMT1, SHMT2, SHOC2, SHOX2, SHPK, SHPRH, SHQ1, SHROOM1, SIAH2, SIDT1, SIDT2, SIGMAR1, SIK1, SIK2, SIK3, SIKE1, SIL1, SIN3A, SIN3B, SINHCAF, SIPA1, SIPA1L3,
SIRAL1, SIRAL2, SIRT1, SIRT2, SIRT3, SIRT5, SIRT6, SIRT7, SIT1, SIVA1, SIX5, SKA1, SKA2, SKA3, SKAP2, SKIC3, SKIC8, SKIL, SKP1, SKP2, SLAIN1, SLAIN2, SLAMF1, SLAMF6, SLAMF7,
SLBP, SLC10A3, SLC10A7, SLC11A2, SLC12A2, SLC12A4, SLC12A6, SLC12A7, SLC12A9, SLC15A3, SLC15A4, SLC16A1, SLC16A13, SLC16A3, SLC16A6, SLC17A5, SLC17A9, SLC19A1, SLC19A2, SLC1A1, SLC1A4, SLC1A5, SLC20A1, SLC20A2, SLC22A15,
SLC22A4, SLC25A1, SLC25A10, SLC25A11, SLC25A12, SLC25A13, SLC25A14, SLC25A15, SLC25A16, SLC25A17, SLC25A19, SLC25A20, SLC25A22, SLC25A23, SLC25A24, SLC25A25, SLC25A28, SLC25A29, SLC25A3, SLC25A30, SLC25A32, SLC25A33, SLC25A35, SLC25A36, SLC25A37,
SLC25A38, SLC25A39, SLC25A4, SLC25A40, SLC25A42, SLC25A44, SLC25A45, SLC25A46, SLC25A5, SLC25A5-AS1, SLC25A51, SLC25A53, SLC25A6, SLC26A2, SLC26A6, SLC27A1, SLC27A4, SLC29A1, SLC29A3, SLC2A1, SLC2A11, SLC2A13, SLC2A3, SLC2A4, SLC2A4RG,
SLC2A5, SLC2A6, SLC2A8, SLC30A1, SLC30A5, SLC30A6, SLC30A7, SLC30A9, SLC31A1, SLC31A2, SLC33A1, SLC33A2, SLC35A1, SLC35A2, SLC35A3, SLC35A4, SLC35A5, SLC35B1, SLC35B2, SLC35B3, SLC35B4, SLC35C1, SLC35D1, SLC35D4, SLC35E1

Gene set: SIN3A_GM12878_hg19_1
